Organism: Rattus norvegicus
Source: NCI-Nature Pathway Interaction Database, Enrichment Map gene sets
Note: members projected from human orthologs

Genes (3):
Aurkb, Aurkc, Incenp

Pathway: Aurora C signaling
